SLAMF1 (Homo sapiens): relations recorded in curated interaction databases

SLAMF1 interacts with ADAM9 (IntAct/BioGRID) [PMID 28514442]; ADAMTS2 (IntAct/BioGRID) [PMID 28514442]; ADGRV1 (IntAct/BioGRID) [PMID 28514442]; AHCTF1 (BioGRID) [PMID 26186194, 33961781]; ANKRD13A (BioGRID) [PMID 26186194]; ANKRD13D (BioGRID) [PMID 33961781]; ANKRD46 (IntAct/BioGRID) [PMID 28514442]; ANTXR1 (BioGRID) [PMID 26186194, 33961781]; ARF5 (BioGRID) [PMID 26186194]; ARFGEF1 (BioGRID) [PMID 26186194, 33961781]; ARFGEF2 (BioGRID) [PMID 26186194, 33961781]; ARSK (IntAct/BioGRID) [PMID 28514442]; ATG2B (IntAct/BioGRID) [PMID 28514442]; ATP12A (IntAct/BioGRID) [PMID 26186194, 28514442, 33961781]; ATP1A3 (BioGRID) [PMID 26186194, 33961781]; ATP2A3 (BioGRID) [PMID 33961781]; ATP2B2 (BioGRID) [PMID 26186194, 33961781]; ATP2B3 (BioGRID) [PMID 26186194, 33961781]; BCHE (IntAct/BioGRID) [PMID 28514442]; BECN1 (IntAct/BioGRID) [PMID 22493499]; BMP7 (IntAct/BioGRID) [PMID 28514442]; CACHD1 (IntAct/BioGRID) [PMID 28514442]; CAND1 (BioGRID) [PMID 21145461]; CD46 (IntAct) [PMID 20010840]; CELSR1 (IntAct/BioGRID) [PMID 28514442].
SLAMF1 interacts with CERCAM (IntAct/BioGRID) [PMID 28514442]; CHPT1 (BioGRID) [PMID 26186194]; CHRNA5 (IntAct/BioGRID) [PMID 28514442]; CLSTN1 (IntAct/BioGRID) [PMID 28514442]; CNTNAP3 (IntAct/BioGRID) [PMID 28514442]; COPS5 (BioGRID) [PMID 21145461]; CPE (IntAct/BioGRID) [PMID 28514442]; CTPS2 (BioGRID) [PMID 26186194]; CUL1 (BioGRID) [PMID 21145461]; CUL2 (BioGRID) [PMID 21145461]; CUL3 (BioGRID) [PMID 21145461]; CUL4B (BioGRID) [PMID 21145461]; CUL5 (BioGRID) [PMID 21145461]; D2HGDH (IntAct/BioGRID) [PMID 28514442]; DCUN1D1 (BioGRID) [PMID 21145461]; DHRS9 (BioGRID) [PMID 33961781]; DSTYK (IntAct/BioGRID) [PMID 28514442]; EPHA3 (IntAct/BioGRID) [PMID 28514442]; ERAP1 (BioGRID) [PMID 26186194]; EWSR1 (BioGRID) [PMID 24999758]; FANCI (BioGRID) [PMID 33961781]; FASTKD3 (IntAct/BioGRID) [PMID 28514442]; FAT1 (IntAct/BioGRID) [PMID 28514442]; FGR (BioGRID/HPRD) [PMID 10229804]; FRAS1 (IntAct/BioGRID) [PMID 28514442].
SLAMF1 interacts with FUT11 (IntAct/BioGRID) [PMID 28514442]; FYN (BioGRID/HPRD) [PMID 12458214, 12545174]; GALNS (IntAct/BioGRID) [PMID 28514442]; GALNT18 (IntAct/BioGRID) [PMID 28514442]; GATB (BioGRID) [PMID 26186194, 33961781]; GFPT2 (IntAct/BioGRID) [PMID 28514442]; GK (BioGRID) [PMID 26186194, 33961781]; GK2 (BioGRID) [PMID 26186194, 33961781]; HEATR1 (BioGRID) [PMID 26186194, 33961781]; HEATR6 (BioGRID) [PMID 26186194, 33961781]; HSD17B7 (IntAct/BioGRID) [PMID 26186194, 28514442, 33961781]; HUS1 (BioGRID) [PMID 26186194]; IGF1R (IntAct/BioGRID) [PMID 28514442]; IL17RA (IntAct/BioGRID) [PMID 28514442]; INPP5D (IntAct/BioGRID) [PMID 10229804, 11313386]; INTS1 (BioGRID) [PMID 26186194]; INTS12 (BioGRID) [PMID 26186194]; INTS2 (BioGRID) [PMID 26186194]; INTS4 (BioGRID) [PMID 26186194, 33961781]; INTS7 (BioGRID) [PMID 26186194, 33961781]; IPO13 (BioGRID) [PMID 33961781]; ITGA7 (IntAct/BioGRID) [PMID 28514442]; LAMA3 (IntAct/BioGRID) [PMID 28514442]; LAMB2 (IntAct/BioGRID) [PMID 28514442]; LARGE1 (IntAct/BioGRID) [PMID 28514442].
SLAMF1 interacts with LGALS1 (BioGRID) [PMID 26186194, 33961781]; LIFR (IntAct/BioGRID) [PMID 28514442]; LTN1 (BioGRID) [PMID 26186194]; MAD2L2 (BioGRID) [PMID 26186194, 33961781]; MAP4K1 (IntAct) [PMID 20231852]; MON2 (BioGRID) [PMID 33961781]; MOXD1 (IntAct/BioGRID) [PMID 28514442]; MROH1 (BioGRID) [PMID 33961781]; MTCH1 (BioGRID) [PMID 26186194]; MYADM (BioGRID) [PMID 26186194, 33961781]; NAGA (IntAct/BioGRID) [PMID 28514442]; NAGLU (IntAct/BioGRID) [PMID 28514442]; NECTIN4 (IntAct) [PMID 22048310]; NEDD8 (BioGRID) [PMID 21145461]; NF1 (BioGRID) [PMID 26186194]; NKIRAS1 (IntAct/BioGRID) [PMID 28514442]; NR2F2 (BioGRID) [PMID 26186194, 33961781]; NUP188 (BioGRID) [PMID 26186194]; OCLN (BioGRID) [PMID 26186194, 33961781]; ODR4 (BioGRID) [PMID 33961781]; OS9 (IntAct/BioGRID) [PMID 28514442]; PC (IntAct/BioGRID) [PMID 28514442]; PCSK5 (IntAct/BioGRID) [PMID 28514442]; PIK3C3 (IntAct/BioGRID) [PMID 22493499]; PLXNA2 (IntAct/BioGRID) [PMID 28514442].
SLAMF1 interacts with PTCD2 (BioGRID) [PMID 26186194]; PTPN11 (BIND/IntAct/BioGRID/HPRD) [PMID 11313386, 11477068, 11689425, 11806999]; PTPRC (BioGRID) [PMID 10229804]; RAB18 (BioGRID) [PMID 26186194, 33961781]; RAB3B (BioGRID) [PMID 26186194, 33961781]; RAB5A (BioGRID) [PMID 26186194]; RGS13 (IntAct/BioGRID) [PMID 28514442, 33961781]; RTCA (IntAct/BioGRID) [PMID 28514442]; SEL1L (IntAct/BioGRID) [PMID 28514442]; SGPP1 (BioGRID) [PMID 26186194]; SH2D1A (BIND/IntAct/DIP/BioGRID/HPRD) [PMID 9774102, 10549287, 10607564, 11313386, 11389028, 11477068 and 8 more]; SH2D1B (IntAct/BioGRID/HPRD) [PMID 10549287, 11689425, 22974441]; SLC1A1 (BioGRID) [PMID 26186194, 33961781]; SLC25A15 (BioGRID) [PMID 26186194, 33961781]; SLC25A6 (BioGRID) [PMID 33961781]; SLC27A6 (BioGRID) [PMID 26186194]; SLC39A11 (BioGRID) [PMID 26186194, 33961781]; ST3GAL6 (IntAct/BioGRID) [PMID 28514442]; STOML1 (BioGRID) [PMID 26186194, 33961781]; TAMM41 (BioGRID) [PMID 26186194, 33961781]; THUMPD3 (IntAct/BioGRID) [PMID 28514442]; TMEM132A (IntAct/BioGRID) [PMID 28514442]; TNFAIP2 (BioGRID) [PMID 33961781]; TNFRSF10B (BioGRID) [PMID 33961781]; TOMM40 (BioGRID) [PMID 26186194].
SLAMF1 interacts with TUBA4A (IntAct/BioGRID) [PMID 26186194, 28514442]; TUBB3 (IntAct/BioGRID) [PMID 28514442]; TXNDC15 (IntAct/BioGRID) [PMID 28514442]; UFSP2 (BioGRID) [PMID 26186194, 33961781]; UQCRC2 (BioGRID) [PMID 26186194, 33961781]; URB2 (BioGRID) [PMID 26186194, 33961781]; UVRAG (IntAct/BioGRID) [PMID 22493499]; VPS52 (BioGRID) [PMID 26186194, 33961781]; XRCC3 (BioGRID) [PMID 26186194]; ZNF292 (BioGRID) [PMID 26186194, 33961781]; ZNG1A (IntAct/BioGRID) [PMID 28514442, 33961781].